# localization within membrane

Organism: Homo sapiens
Source: Gene Ontology annotations
Aspect: biological process
Further genes annotated only to more specific terms: 694
Evidence codes: IEA electronic annotation; IMP mutant phenotype

Any process in which a substance or cellular entity, such as a protein complex or organelle, is transported to, and/or maintained in, a specific location within a membrane.

Genes annotated directly (3):
- CDH13 (cadherin 13): involved in, IMP PMID:17573778
- RAC1 (Rac family small GTPase 1): involved in, IMP PMID:16636067
- RAB13 (RAB13, member RAS oncogene family): involved in, IEA

Identifier: GO:0051668
Synonyms: establishment and maintenance of localization in membrane; establishment and maintenance of position in membrane; localisation within membrane; localization to membrane
Parent terms: is a cellular localization
Child terms with annotated genes: lipoprotein localization to membrane (1); nuclear pore localization (5); membrane raft localization (7); protein localization to membrane (292); establishment of protein localization to membrane (362); vesicle-mediated transport to the plasma membrane (156); receptor diffusion trapping (8); ganglioside GM1 transport to membrane (1)
